Organism: Homo sapiens
Source: Rat Genome Database disease ontology annotations
Evidence codes: IAGP association of genotype and phenotype

Genes annotated directly (2):
- FBN1 (fibrillin 1): IAGP from ClinVar PMID:25741868
- VPS33B (VPS33B late endosome and lysosome associated): IAGP from ClinVar; IAGP from OMIM; IAGP from ClinVar PMID:15052268; 5 more

Disease: arthrogryposis, renal dysfunction, and cholestasis 1
An arthrogryposis, renal dysfunction, and cholestasis that has material basis in homozygous or compound heterozygous mutation in VPS33B on 15q26.1.
Identifier: DOID:0111353
Synonyms: ARCS1; biliary malformation with renal tubular insufficiency; cholestatic jaundice and renal tubular insufficiency; Lutz-Richner-Landolt syndrome; renal tubular insufficiency, cholestatic jaundice, and multiple congenital anomalies
Parent terms: is a ARC syndrome; is a Jaundice; is a Multiple Abnormalities
